RASSF8 (Homo sapiens): relations recorded in curated interaction databases

RASSF8 interacts with ACTB (BioGRID) [PMID 34079125]; AFDN (BioGRID) [PMID 34079125]; AGO4 (BioGRID) [PMID 33961781]; AMOT (IntAct/BioGRID) [PMID 24255178, 34079125]; ANKRD28 (IntAct/BioGRID) [PMID 24255178]; APP (BioGRID) [PMID 21832049]; APPBP2 (IntAct/BioGRID) [PMID 26496610]; ARID1B (BioGRID) [PMID 33961781]; BICD1 (BioGRID) [PMID 28718761]; CCDC136 (BioGRID) [PMID 32296183]; CDC42 (IntAct) [PMID 26496610]; CEP152 (IntAct/BioGRID) [PMID 26638075]; CEP44 (IntAct/BioGRID) [PMID 28514442]; CLEC16A (BioGRID) [PMID 33961781]; CORO1A (IntAct/BioGRID) [PMID 28514442, 33961781]; CTNNA1 (BioGRID) [PMID 34079125]; CTNNB1 (BioGRID) [PMID 34079125]; CXADR (BioGRID) [PMID 34079125]; EDA (BioGRID) [PMID 33961781]; ENTR1 (BioGRID) [PMID 29395067]; EPB41L4A (BioGRID) [PMID 34079125]; ERC1 (IntAct/BioGRID) [PMID 30021884]; FAAP100 (IntAct/BioGRID) [PMID 26186194, 28514442, 33961781]; FGFR1 (IntAct/BioGRID) [PMID 35384245]; FLOT1 (BioGRID) [PMID 34079125].
RASSF8 interacts with FRMD6 (IntAct/BioGRID/HPRD) [PMID 16189514, 26186194, 28514442, 33961781]; GFAP (IntAct) [PMID 32814053]; GOLGA2 (IntAct/BioGRID) [PMID 26186194, 28514442, 33961781]; GOLPH3 (IntAct/BioGRID) [PMID 26186194, 28514442, 33961781]; GSK3A (BioGRID) [PMID 36779422]; GSK3B (BioGRID) [PMID 36779422]; JPH3 (IntAct) [PMID 32814053]; KDM1A (IntAct/BioGRID) [PMID 23455924]; KLC1 (BioGRID) [PMID 21915095]; LATS1 (BioGRID) [PMID 34079125]; LYN (BioGRID) [PMID 23503679, 34079125]; LZTS2 (BioGRID) [PMID 29395067]; MAPK8IP1 (IntAct) [PMID 21915095]; MAPRE3 (BioGRID) [PMID 34079125]; MPDZ (BioGRID) [PMID 33961781]; NIN (IntAct/BioGRID) [PMID 26638075]; NINL (IntAct/BioGRID) [PMID 26638075]; NLN (IntAct/BioGRID) [PMID 26496610]; OCLN (BioGRID) [PMID 34079125]; PAK3 (BioGRID) [PMID 33961781]; PARD3 (IntAct/BioGRID) [PMID 14676191, 26186194, 26496610, 28514442, 33961781, 34079125]; PARD6A (IntAct/BioGRID) [PMID 26496610]; PARD6B (IntAct/BioGRID) [PMID 26186194, 26496610]; PARP10 (IntAct/BioGRID) [PMID 26496610]; PCM1 (IntAct/BioGRID) [PMID 26186194, 28514442, 33961781].
RASSF8 interacts with PDK1 (IntAct/BioGRID) [PMID 26496610]; PHOSPHO1 (IntAct/BioGRID) [PMID 32296183]; PKHD1 (BioGRID) [PMID 14676191, 26186194, 26496610, 28514442, 33961781, 34079125]; POC1A (IntAct/BioGRID) [PMID 26186194, 28514442, 33961781]; POLR2H (IntAct/BioGRID) [PMID 26496610]; PPP1CA (IntAct/BioGRID) [PMID 24366813, 26186194, 28330616, 28514442, 33961781]; PPP1CB (IntAct/BioGRID) [PMID 24366813]; PPP1CC (IntAct/BioGRID) [PMID 24366813, 26186194, 28514442, 33961781]; PPP1R13B (IntAct/BioGRID) [PMID 24366813, 26186194, 28514442, 32296183, 33961781]; PRKCI (IntAct/BioGRID) [PMID 26186194, 28514442, 33961781]; PRNP (BioGRID) [PMID 36543142]; PRPH (BioGRID) [PMID 34079125]; PSMD4 (IntAct/BioGRID/HPRD) [PMID 16189514]; PXN (BioGRID) [PMID 34079125]; RAB11FIP1 (IntAct/BioGRID) [PMID 26496610]; RAB3IP (IntAct/BioGRID) [PMID 27173435]; RAB5C (IntAct/BioGRID) [PMID 26496610]; RET (BioGRID) [PMID 26186194, 28514442, 33961781]; RHOB (BioGRID) [PMID 34079125]; SETD2 (IntAct/BioGRID) [PMID 26496610]; SFN (IntAct) [PMID 36931259]; SFRP4 (BioGRID) [PMID 26186194]; TBC1D24 (IntAct/BioGRID) [PMID 26496610]; TCOF1 (IntAct/BioGRID) [PMID 26496610]; TEAD3 (IntAct/BioGRID) [PMID 35140242].
RASSF8 interacts with TIMM13 (IntAct/BioGRID) [PMID 26496610]; TJP1 (BioGRID) [PMID 34079125]; TJP2 (BioGRID) [PMID 34079125]; TP53BP2 (IntAct/BioGRID) [PMID 24366813, 26186194, 26496610, 28514442, 32296183, 33961781]; TRAF3IP1 (IntAct) [PMID 31413325]; TRIB1 (IntAct/BioGRID) [PMID 26496610]; TRIM67 (BioGRID) [PMID 36215168]; TXLNA (IntAct/BioGRID) [PMID 32296183]; VIM (BioGRID) [PMID 34079125]; VPS33B (BioGRID) [PMID 29778605]; YAP1 (IntAct/BioGRID) [PMID 24255178, 26933062, 27684187, 30472188]; YWHAB (IntAct/BioGRID) [PMID 28514442, 33961781, 36931259]; YWHAE (IntAct/BioGRID) [PMID 17979178, 35271311, 36931259]; YWHAG (IntAct/BioGRID/HPRD) [PMID 15324660, 17353931, 28514442, 33961781, 36931259]; YWHAH (IntAct/BioGRID) [PMID 14676191, 17979178, 26496610, 28514442, 33961781, 36931259]; YWHAQ (IntAct/BioGRID) [PMID 36931259]; YWHAZ (IntAct/BioGRID) [PMID 28514442, 33961781, 35271311, 36931259]; ZBTB2 (IntAct/BioGRID) [PMID 26186194, 28514442, 32296183, 33961781]; ZCCHC9 (BioGRID) [PMID 33961781]; ZNF639 (IntAct/BioGRID) [PMID 26186194, 28514442, 33961781]; ZYX (BioGRID) [PMID 34079125].